Organism: Homo sapiens
Source: Human Phenotype Ontology gene annotations

Genes with this phenotype in their diseases (1):
- HYLS1 (HYLS1 centriolar and ciliogenesis associated): hydrolethalus syndrome 1 (OMIM:236680)

Further genes annotated to more specific terms (2):
WNT3, WNT4

Phenotype: Adrenal gland dysgenesis
Abnormal development of the adrenal gland.
Identifier: HP:0008216
Synonyms: Adrenal gland dysplasia; Dysplastic adrenal glands
Parent terms: is a Abnormal adrenal morphology
Child terms with annotated genes: Adrenal gland agenesis (2)
